Relations of Homo sapiens NTS in curated interaction databases, through Pathway Commons

NTS interacts with ACE2 (HPRD) [PMID 11815627]; ARRB2 (HPRD) [PMID 12473660]; ATF2 (BIND) [PMID 15546613]; BCL6 (BIND) [PMID 15531890]; CPE (HPRD) [PMID 8770919]; CREBBP (BIND) [PMID 15616580]; E2F1 (BIND) [PMID 11799066, 11799067]; E2F4 (BIND) [PMID 11799066, 11799067, 15525513, 15782160]; ELP3 (BIND) [PMID 15616580]; FOXO3 (BIND) [PMID 15084260]; H3-3A (BIND) [PMID 15616580]; H3-3B (BIND) [PMID 15616580]; H3-4 (BIND) [PMID 16025112]; H4C1 (BIND) [PMID 15616580]; H4C11 (BIND) [PMID 15616580]; H4C12 (BIND) [PMID 15616580]; H4C13 (BIND) [PMID 15616580]; H4C14 (BIND) [PMID 15616580]; H4C15 (BIND) [PMID 15616580]; H4C16 (BIND) [PMID 15616580]; H4C2 (BIND) [PMID 15616580]; H4C3 (BIND) [PMID 15616580]; H4C4 (BIND) [PMID 15616580]; H4C5 (BIND) [PMID 15616580]; H4C6 (BIND) [PMID 15616580].
NTS interacts with H4C8 (BIND) [PMID 15616580]; H4C9 (BIND) [PMID 15616580]; JUN (BIND) [PMID 15546613]; KMT2A (BIND) [PMID 15960974]; MEP1A (BioGRID/HPRD) [PMID 11278902]; MFF (IntAct/BioGRID) [PMID 32296183]; MYC (BIND) [PMID 12857727]; NCOR1 (BIND) [PMID 15531890]; NCOR2 (BIND) [PMID 15531890]; NGF (IntAct) [PMID 14985763]; NLN (HPRD) [PMID 8869556]; NTSR1 (IntAct/DIP/BioGRID/HPRD) [PMID 11559354, 17620610]; NTSR2 (HPRD) [PMID 11801734]; PITX1 (BIND) [PMID 15960973]; PREP (HPRD) [PMID 3525564]; RBL2 (BIND) [PMID 15525513]; SMARCA4 (BIND) [PMID 15616580]; SMARCA5 (BIND) [PMID 15616580]; SORCS1 (IntAct) [PMID 24128306]; SORT1 (IntAct/BioGRID/HPRD) [PMID 9756851, 14985763, 21261755, 24128306]; SP1 (BIND) [PMID 15550242]; SSRP1 (BIND) [PMID 15616580]; STAT5A (BIND) [PMID 15735688]; TP53 (BIND) [PMID 15735750, 15897882, 16009130]; ZRANB1 (BioGRID) [PMID 35944360].